Organism: Homo sapiens
Source: miEAA, miRPathDB GO Biological process mature

microRNAs (1):
- hsa-miR-21-5p

microRNA set: modulation by host of viral RNA genome replication
